Gene set: Thickened helices
Species: Homo sapiens
Database: Enrichr library DisGeNET
Set type: genes associated with a disease
Resource: https://www.disgenet.org

Genes (23):
- PIGY (phosphatidylinositol glycan anchor biosynthesis class Y)
- KAT6B (lysine acetyltransferase 6B)
- RAF1 (Raf-1 proto-oncogene, serine/threonine kinase)
- PPP1CB (protein phosphatase 1 catalytic subunit beta)
- SOS1 (SOS Ras/Rac guanine nucleotide exchange factor 1)
- DYRK1A (dual specificity tyrosine phosphorylation regulated kinase 1A)
- PTPN11 (protein tyrosine phosphatase non-receptor type 11)
- ADAMTSL2 (ADAMTS like 2)
- KRAS (KRas proto-oncogene, GTPase)
- MAP2K1 (mitogen-activated protein kinase kinase 1)
- LZTR1 (leucine zipper like post translational regulator 1)
- RB1 (RB transcriptional corepressor 1)
- RRAS (RAS related)
- RASA2 (RAS p21 protein activator 2)
- RIT1 (Ras like without CAAX 1)
- SOS2 (SOS Ras/Rho guanine nucleotide exchange factor 2)
- BRAF (B-Raf proto-oncogene, serine/threonine kinase)
- NRAS (NRAS proto-oncogene, GTPase)
- DIS3L2 (DIS3 like 3'-5' exoribonuclease 2)
- MAP2K2 (mitogen-activated protein kinase kinase 2)
- TCF4 (transcription factor 4)
- A2ML1 (alpha-2-macroglobulin like 1)
- TAF1 (TATA-box binding protein associated factor 1)
